Organism: Gallus gallus
Source: Gene Ontology annotations
Aspect: biological process
Evidence codes: IEA electronic annotation

Genes annotated directly (1):
- LIPG (lipase G, endothelial type): involved in, IEA

GO term: positive regulation of high-density lipoprotein particle clearance
Any process that increases the rate, frequency or extent of high-density lipoprotein particle clearance. High-density lipoprotein particle clearance is the process in which a high-density lipoprotein particle is removed from the blood via receptor-mediated endocytosis and its constituent parts degraded.
Identifier: GO:0010983
Parent terms: is a regulation of high-density lipoprotein particle clearance; is a positive regulation of lipoprotein particle clearance
Regulates: positively regulates high-density lipoprotein particle clearance
